Organism: Danio rerio
Source: ZFIN single-gene phenotypes, by affected structure or process
Aspect: biological process

Genes whose perturbation gives this phenotype (1):
- cdh5 (cadherin 5): (disrupted) cdh5<ubs8/ubs8>; s843Tg ZDB-PUB-130624-1

Phenotype: blood vessel endothelial cell delamination involved in blood vessel lumen ensheathment
Any blood vessel endothelial cell delamination that is involved in blood vessel lumen ensheathment.
Identifier: GO:1902354
Parent terms: is a blood vessel endothelial cell delamination; part of blood vessel lumen ensheathment
